Feeding difficulties (part 2 of 3)
Homo sapiens, Human Phenotype Ontology gene annotations

Impaired ability to eat related to problems gathering food and getting ready to suck, chew, or swallow it.

Identifier: HP:0011968
Synonyms: Decreased oral intake; Feeding problems; Poor feeding
Parent terms: is a Abdominal symptom
Child terms with annotated genes: Feeding difficulties in infancy (649); Tube feeding (245); Dependency on parenteral nutrition (6)
Further genes annotated only to more specific terms: 399

Genes with this phenotype in their diseases, continued:
- AUTS2: autism spectrum disorder due to AUTS2 deficiency (OMIM:615834, 12/23)
- YWHAZ (tyrosine 3-monooxygenase/tryptophan 5-monooxygenase activation protein zeta): Popov-Chang syndrome (OMIM:618428, 2/2)
- NDUFAF3: Isolated complex I deficiency (ORPHA:2609, occasional); mitochondrial complex I deficiency, nuclear type 18 (OMIM:618240)
- HCCS: Microphthalmia with linear skin defects syndrome (ORPHA:2556, occasional)
- DPM2: congenital muscular dystrophy with intellectual disability and severe epilepsy (OMIM:615042)
- NDUFAF4 (NADH:ubiquinone oxidoreductase complex assembly factor 4): Isolated complex I deficiency (ORPHA:2609, occasional)
- SUCLG1 (succinate-CoA ligase GDP/ADP-forming subunit alpha): Fatal infantile lactic acidosis with methylmalonic aciduria (ORPHA:17, frequent); mitochondrial DNA depletion syndrome 9 (OMIM:245400, 1/1)
- SCN4A: paramyotonia congenita of Von Eulenburg (OMIM:168300); Paramyotonia congenita of Von Eulenburg (ORPHA:684, frequent)
- CLTC: intellectual developmental disorder, autosomal dominant 56 (OMIM:617854, 2/12); Non-specific early-onset epileptic encephalopathy (ORPHA:442835, occasional)
- ENPP1: Generalized arterial calcification of infancy (ORPHA:51608, frequent)
- FOXRED1: Isolated complex I deficiency (ORPHA:2609, occasional); mitochondrial complex I deficiency, nuclear type 19 (OMIM:618241)
- CPT1A: carnitine palmitoyl transferase 1A deficiency (OMIM:255120, 1/1)
- HADH: hyperinsulinemic hypoglycemia, familial, 4 (OMIM:609975, 1/1)
- SMC3: Cornelia de Lange syndrome 3 (OMIM:610759, 1/1)
- TP53RK: Galloway-Mowat syndrome 4 (OMIM:617730, 1/4)
- RLIM: intellectual disability, X-linked 61 (OMIM:300978, 2/3)
- SHANK3: Phelan-McDermid syndrome (OMIM:606232, 5/12)
- GFM1: hepatoencephalopathy due to combined oxidative phosphorylation defect type 1 (OMIM:609060)
- WARS2: Infantile dystonia-parkinsonism (ORPHA:238455, frequent); neurodevelopmental disorder, mitochondrial, with abnormal movements and lactic acidosis, with or without seizures (OMIM:617710)
- PRKG2 (protein kinase cGMP-dependent 2): spondylometaphyseal dysplasia, pagnamenta type (OMIM:619638, 1/3)
- CPT2: Carnitine palmitoyl transferase II deficiency, neonatal form (ORPHA:228308, frequent)
- SMARCC2: Coffin-Siris syndrome 8 (OMIM:618362, 8/15); Coffin-Siris syndrome (ORPHA:1465, very frequent)
- PIGV: hyperphosphatasia with impaired intellectual development syndrome 1 (OMIM:239300, occasional)
- LINGO1: intellectual developmental disorder, autosomal recessive 64 (OMIM:618103, 2/5)
- RAB11B (RAB11B, member RAS oncogene family): neurodevelopmental disorder with ataxic gait, absent speech, and decreased cortical white matter (OMIM:617807, 1/5)
- EXOSC5: cerebellar ataxia, brain abnormalities, and cardiac conduction defects (OMIM:619576, 3/3)
- COLEC10: 3MC syndrome 3 (OMIM:248340, 1/7)
- NARS2: combined oxidative phosphorylation defect type 24 (OMIM:616239)
- ABAT: GABA aminotransaminase deficiency (OMIM:613163, 2/2)
- PEX14: peroxisome biogenesis disorder 13A (Zellweger) (OMIM:614887, 1/1)
- NDUFAF1: Isolated complex I deficiency (ORPHA:2609, occasional)
- KCNC2: Non-specific early-onset epileptic encephalopathy (ORPHA:442835, occasional); developmental and epileptic encephalopathy 103 (OMIM:619913, 1/1)
- OCA2: Angelman syndrome due to maternal 15q11q13 deletion (ORPHA:98794, frequent)
- COQ4: neonatal encephalomyopathy-cardiomyopathy-respiratory distress syndrome (OMIM:616276, 10/15)
- ADGRG1: Bilateral perisylvian polymicrogyria (ORPHA:98889, occasional)
- PAN2: developmental delay with variable cardiac and renal congenital anomalies and dysmorphic facies (OMIM:621384, 1/1)
- ZNF699: DEGCAGS syndrome (OMIM:619488, 3/13)
- GCH1 (GTP cyclohydrolase 1): GTP cyclohydrolase I deficiency with hyperphenylalaninemia (OMIM:233910, 1/1)
- COX15: cardioencephalomyopathy, fatal infantile, due to cytochrome c oxidase deficiency 2 (OMIM:615119, 1/1)
- TMEM106B: leukodystrophy, hypomyelinating, 16 (OMIM:617964, 1/4)
- TGIF1: Midline interhemispheric variant of holoprosencephaly (ORPHA:93926, very frequent); Lobar holoprosencephaly (ORPHA:93924, very frequent); Alobar holoprosencephaly (ORPHA:93925, very frequent); 1 more
- COX6B1: mitochondrial complex IV deficiency, nuclear type 7 (OMIM:619051, 1/1)
- GRM7: Early infantile developmental and epileptic encephalopathy (ORPHA:1934, frequent)
- BICRA: Coffin-Siris syndrome 12 (OMIM:619325, 7/12)
- NDUFS1: Isolated complex I deficiency (ORPHA:2609, occasional)
- CACNA1E: Early infantile developmental and epileptic encephalopathy (ORPHA:1934, frequent)
- PI4K2A: neurodevelopmental disorder with hyperkinetic movements, seizures, and structural brain abnormalities (OMIM:620732, 3/4)
- H4C9: Tessadori-Van Haaften neurodevelopmental syndrome 4 (OMIM:619951, 1/3)
- NALCN: hypotonia, infantile, with psychomotor retardation and characteristic facies 1 (OMIM:615419); Congenital limbs-face contractures-hypotonia-developmental delay syndrome (ORPHA:562528, occasional)
- POLD3 (DNA polymerase delta 3, accessory subunit): immunodeficiency 122 (OMIM:620869, 1/2)
- PHGDH: 3-phosphoglycerate dehydrogenase deficiency, infantile/juvenile form (ORPHA:79351, frequent)
- SLC26A4: Athyreosis (ORPHA:95713, very frequent)
- ASPA (aspartoacylase): Severe Canavan disease (ORPHA:314911, frequent)
- HACD1 (3-hydroxyacyl-CoA dehydratase 1): congenital myopathy 11 (OMIM:619967, 5/7); Congenital fiber-type disproportion myopathy (ORPHA:2020, frequent)
- CDON: Midline interhemispheric variant of holoprosencephaly (ORPHA:93926, very frequent); Lobar holoprosencephaly (ORPHA:93924, very frequent); Alobar holoprosencephaly (ORPHA:93925, very frequent); 1 more
- DDX59: orofaciodigital syndrome V (OMIM:174300, 3/3)
- UBA5: Non-specific early-onset epileptic encephalopathy (ORPHA:442835, occasional); developmental and epileptic encephalopathy, 44 (OMIM:617132)
- PHOX2B: central hypoventilation syndrome, congenital, 1, with or without Hirschsprung disease (OMIM:209880)
- GABRB2: developmental and epileptic encephalopathy 92 (OMIM:617829); Non-specific early-onset epileptic encephalopathy (ORPHA:442835, occasional)
- GRIN2D: Non-specific early-onset epileptic encephalopathy (ORPHA:442835, occasional); developmental and epileptic encephalopathy, 46 (OMIM:617162, 1/2)
- RNU5B-1: neurodevelopmental disorder with seizures and joint laxity (OMIM:621302, 10/16)
- HNRNPK: Au-Kline syndrome (OMIM:616580, 2/2)
- SLC32A1: Early infantile developmental and epileptic encephalopathy (ORPHA:1934, frequent)
- UNC80: hypotonia, infantile, with psychomotor retardation and characteristic facies 2 (OMIM:616801)
- GABBR2: Non-specific early-onset epileptic encephalopathy (ORPHA:442835, occasional); Atypical Rett syndrome (ORPHA:3095, very frequent)
- ABCD4: methylmalonic acidemia with homocystinuria, type cblJ (OMIM:614857, 2/2)
- PSMD12: 17q24.2 microdeletion syndrome (ORPHA:529962, frequent); Stankiewicz-Isidor syndrome (OMIM:617516, 3/5)
- UBA2: ACCES syndrome (OMIM:619959, 1/1)
- DEAF1: Intellectual disability-epilepsy-extrapyramidal syndrome (ORPHA:468620, frequent)
- TBK1 (TANK binding kinase 1): autoinflammation with arthritis and vasculitis (OMIM:620880, 2/4)
- MGAT2: MGAT2-CDG (ORPHA:79329, occasional)
- RAC1: Microcephaly-corpus callosum and cerebellar vermis hypoplasia-facial dysmorphism-intellectual disability syndrome (ORPHA:500159, frequent)
- FZR1: developmental and epileptic encephalopathy 109 (OMIM:620145, 1/3); Non-specific early-onset epileptic encephalopathy (ORPHA:442835, occasional)
- NONO: Macrocephaly-intellectual disability-left ventricular non compaction syndrome (ORPHA:466791, frequent)
- CRIPTO: Midline interhemispheric variant of holoprosencephaly (ORPHA:93926, very frequent); Lobar holoprosencephaly (ORPHA:93924, very frequent); Alobar holoprosencephaly (ORPHA:93925, very frequent); 1 more
- NDUFV1: Isolated complex I deficiency (ORPHA:2609, occasional)
- HIVEP2: intellectual developmental disorder, autosomal dominant 43 (OMIM:616977)
- GNB2: neurodevelopmental disorder with hypotonia and dysmorphic facies (OMIM:619503, 1/12)
- TXN2: combined oxidative phosphorylation deficiency 29 (OMIM:616811)
- PYCR2: PYCR2-related microcephaly-progressive leukoencephalopathy (ORPHA:481152, very frequent)
- KRT16: Pachyonychia congenita (ORPHA:2309, occasional)
- TIMMDC1: Isolated complex I deficiency (ORPHA:2609, occasional)
- GLB1: GM1 gangliosidosis type 1 (ORPHA:79255, occasional)
- NAA10: Ogden syndrome (OMIM:300855, 5/8)
- TBCD: Early-onset progressive diffuse brain atrophy-microcephaly-muscle weakness-optic atrophy syndrome (ORPHA:496641, frequent); early-onset progressive diffuse brain atrophy-microcephaly-muscle weakness-optic atrophy syndrome (OMIM:617193, 4/7)
- CREBBP: Menke-Hennekam syndrome 1 (OMIM:618332, 18/24); Rubinstein-Taybi syndrome due to CREBBP mutations (OMIM:180849, 2/6)
- ESAM (endothelial cell adhesion molecule): neurodevelopmental disorder with intracranial hemorrhage, seizures, and spasticity (OMIM:620371, 3/3)
- SRRM2: intellectual developmental disorder, autosomal dominant 72 (OMIM:620439, 5/22)
- CPLX1: Wolf-Hirschhorn syndrome (ORPHA:280, frequent); developmental and epileptic encephalopathy, 63 (OMIM:617976, 1/3)
- GNAO1 (G protein subunit alpha o1): Early infantile developmental and epileptic encephalopathy (ORPHA:1934, frequent)
- KCNK4: facial dysmorphism, hypertrichosis, epilepsy, intellectual/developmental delay, and gingival overgrowth syndrome (OMIM:618381, 2/3)
- ZC4H2: Wieacker-Wolff syndrome, female-restricted (OMIM:301041); Wieacker-Wolff syndrome (OMIM:314580)
- IER3IP1: microcephaly, epilepsy, and diabetes syndrome 1 (OMIM:614231)
- CHASERR: neurodevelopmental disorder with dysmorphic facies, absent speech and ambulation, and brain abnormalities (OMIM:621012, 2/2)
- PSMC3: Ebstein-Bezieau neurodevelopmental syndrome (OMIM:621539, 8/18)
- ETHE1: ethylmalonic encephalopathy (OMIM:602473, 2/3)
- SLC35B2: leukodystrophy, hypomyelinating, 26, with chondrodysplasia (OMIM:620269, 1/2)
- MYMK: Carey-Fineman-Ziter syndrome 1 (OMIM:254940, 7/8)
- HIBCH (3-hydroxyisobutyryl-CoA hydrolase): Neurodegeneration due to 3-hydroxyisobutyryl-CoA hydrolase deficiency (ORPHA:88639, frequent); 3-hydroxyisobutyryl-CoA hydrolase deficiency (OMIM:250620)
- NRAS: Noonan syndrome 6 (OMIM:613224, 1/2)
- SRPX2: Bilateral perisylvian polymicrogyria (ORPHA:98889, occasional)
- ZBTB18: intellectual developmental disorder, autosomal dominant 22 (OMIM:612337, 1/1)
- POMT1 (protein O-mannosyltransferase 1): Congenital muscular dystrophy with intellectual disability (ORPHA:370968, frequent)
- CHD7: CHARGE syndrome (OMIM:214800)
- NDUFA6 (NADH:ubiquinone oxidoreductase subunit A6): Isolated complex I deficiency (ORPHA:2609, occasional); mitochondrial complex I deficiency, nuclear type 33 (OMIM:618253, 1/4)
- KAT6B: genitopatellar syndrome (OMIM:606170, 6/19); Genitopatellar syndrome (ORPHA:85201, occasional); blepharophimosis - intellectual disability syndrome, SBBYS type (OMIM:603736, 18/19); 1 more
- NODAL: Midline interhemispheric variant of holoprosencephaly (ORPHA:93926, very frequent); Lobar holoprosencephaly (ORPHA:93924, very frequent); Alobar holoprosencephaly (ORPHA:93925, very frequent); 1 more
- ERCC6: Cockayne syndrome type 3 (ORPHA:90324, occasional)
- DLAT: pyruvate dehydrogenase E2 deficiency (OMIM:245348, 1/2)
- ADAMTS3: hennekam lymphangiectasia-lymphedema syndrome 3 (OMIM:618154, 1/2)
- EARS2 (glutamyl-tRNA synthetase 2, mitochondrial): leukoencephalopathy-thalamus and brainstem anomalies-high lactate syndrome (OMIM:614924, 3/12)
- NDUFS3: Isolated complex I deficiency (ORPHA:2609, occasional)
- RHOBTB2: Early infantile developmental and epileptic encephalopathy (ORPHA:1934, frequent)
- TBL1XR1: Pierpont syndrome (OMIM:602342, occasional)
- MEG3 (maternally expressed 3): Temple syndrome due to maternal uniparental disomy of chromosome 14 (ORPHA:96184, occasional); Kagami-Ogata syndrome due to paternal uniparental disomy of chromosome 14 (ORPHA:96334, very frequent); Temple syndrome due to paternal 14q32.2 hypomethylation (ORPHA:254531, frequent); 1 more
- TSEN34: Pontocerebellar hypoplasia type 2 (ORPHA:2524, very frequent)
- GTF2H5: trichothiodystrophy 3, photosensitive (OMIM:616395, 1/1)
- DNM1: Non-specific early-onset epileptic encephalopathy (ORPHA:442835, occasional); developmental and epileptic encephalopathy, 31B (OMIM:620352, 1/2)
- APC2: Sotos syndrome (ORPHA:821, frequent)
- SETD1A (SET domain containing 1A, histone lysine methyltransferase): neurodevelopmental disorder with speech impairment and dysmorphic facies (OMIM:619056, 3/8)
- CHRNE (cholinergic receptor nicotinic epsilon subunit): congenital myasthenic syndrome 4C (OMIM:608931); congenital myasthenic syndrome 4B (OMIM:616324)
- ACTL6B: Non-specific early-onset epileptic encephalopathy (ORPHA:442835, occasional)
- H4C5: Tessadori-Van Haaften neurodevelopmental syndrome 3 (OMIM:619950, 2/17)
- CHD8: intellectual developmental disorder with autism and macrocephaly (OMIM:615032, 1/2)
- RNASEH2A: Aicardi-Goutieres syndrome 4 (OMIM:610333)
- SEPHS1: Ververi-Brady syndrome 2 (OMIM:621325, 6/7)
- MDH2: developmental and epileptic encephalopathy, 51 (OMIM:617339)
- GUF1: developmental and epileptic encephalopathy, 40 (OMIM:617065, 1/3)
- YWHAG: Non-specific early-onset epileptic encephalopathy (ORPHA:442835, occasional)
- KLHL7 (kelch like family member 7): PERCHING syndrome (OMIM:617055, 5/5)
- MAP3K20: Congenital fiber-type disproportion myopathy (ORPHA:2020, frequent)
- WDPCP: heart defect - tongue hamartoma - polysyndactyly syndrome (OMIM:217085, 1/1)
- KCNK3: developmental delay with sleep apnea (OMIM:621402, 8/8)
- PPP1R21: neurodevelopmental disorder with hypotonia, facial dysmorphism, and brain abnormalities (OMIM:619383, 7/9)
- MAP2K1: cardiofaciocutaneous syndrome 1 (OMIM:115150, 2/2)
- PAFAH1B1: Lissencephaly due to LIS1 mutation (ORPHA:95232, frequent)
- MYH8: trismus-pseudocamptodactyly syndrome (OMIM:158300)
- UNC13A: neurodevelopmental disorder with hypotonia, epilepsy, and absent speech (OMIM:621455, 1/1)
- MECP2: Rett syndrome (OMIM:312750, 292/455); Atypical Rett syndrome (ORPHA:3095, very frequent); intellectual developmental disorder, X-linked, syndromic, Lubs type (OMIM:300260, 1/1)
- SLC18A3: congenital myasthenic syndrome 21 (OMIM:617239, 1/2)
- KDM5A: El Hayek-Chahrour neurodevelopmental disorder (OMIM:620820, 6/9)
- FDXR: multiple mitochondrial dysfunctions syndrome 9B (OMIM:620887, 2/2)
- DCHS1: van Maldergem syndrome 1 (OMIM:601390, 4/4)
- PIGB: developmental and epileptic encephalopathy, 80 (OMIM:618580)
- GNB1: intellectual developmental disorder, autosomal dominant 42 (OMIM:616973, 4/13); Global developmental delay-neuro-ophthalmological abnormalities-seizures-intellectual disability syndrome (ORPHA:488613, frequent)
- MMACHC: Methylmalonic acidemia with homocystinuria, type cblC (ORPHA:79282, frequent)
- PSAT1: PSAT deficiency (OMIM:610992, 1/2)
- GCSH: multiple mitochondrial dysfunctions syndrome 7 (OMIM:620423, 3/3)
- SNX10: autosomal recessive osteopetrosis 8 (OMIM:615085)
- MFF: MFF-related encephalopathy due to mitochondrial and peroxisomal fission defect (ORPHA:485421, frequent)
- NDUFV2: Isolated complex I deficiency (ORPHA:2609, occasional); mitochondrial complex I deficiency, nuclear type 7 (OMIM:618229, 1/1)
- PRMT7: Short stature-brachydactyly-obesity-global developmental delay syndrome (ORPHA:464288, occasional); short stature-brachydactyly-obesity-global developmental delay syndrome (OMIM:617157, 1/1)
- ERBB3: Hirschsprung disease (ORPHA:388, frequent)
- PPP2CA: Houge-Janssens syndrome 3 (OMIM:618354, 9/15)
- PGAP1: intellectual disability, autosomal recessive 42 (OMIM:615802, 1/1)
- RNU4ATAC: microcephalic osteodysplastic primordial dwarfism type I (OMIM:210710, 2/10)
- KRT17: Pachyonychia congenita (ORPHA:2309, occasional)
- SLITRK2: intellectual developmental disorder, X-linked 111 (OMIM:301107, 4/8)
- DOT1L: Nil-Deshwar neurodevelopmental syndrome (OMIM:621265, 1/1)
- RET (ret proto-oncogene): Hirschsprung disease (ORPHA:388, frequent)
- CRLS1: combined oxidative phosphorylation deficiency 57 (OMIM:620167, 1/4)
- DEF6: immunodeficiency 87 and autoimmunity (OMIM:619573, 1/3)
- ATP6V1E1: Autosomal recessive cutis laxa type 2, classic type (ORPHA:357074, very frequent)
- NACC1: neurodevelopmental disorder with epilepsy, cataracts, feeding difficulties, and delayed brain myelination (OMIM:617393, 7/7)
- SPTBN4: neurodevelopmental disorder with hypotonia, neuropathy, and deafness (OMIM:617519, 6/6)
- FRMD5: neurodevelopmental disorder with eye movement abnormalities and ataxia (OMIM:620094, 2/8)
- CCDC47: trichohepatoneurodevelopmental syndrome (OMIM:618268)
- WDR73 (WD repeat domain 73): Galloway-Mowat syndrome 1 (OMIM:251300, occasional)
- MN1: CEBALID syndrome (OMIM:618774, 14/21)
- IARS2: Leigh syndrome (ORPHA:506, frequent)
- RFT1: RFT1-CDG (ORPHA:244310, frequent); RFT1-congenital disorder of glycosylation (OMIM:612015, 3/3)
- LRP4: congenital myasthenic syndrome 17 (OMIM:616304, 1/1)
- IFIH1: Aicardi-Goutieres syndrome 7 (OMIM:615846)
- CDK13: congenital heart defects, dysmorphic facial features, and intellectual developmental disorder (OMIM:617360, 3/7)
- SYNGAP1: Non-specific early-onset epileptic encephalopathy (ORPHA:442835, occasional)
- SEMA3C: Hirschsprung disease (ORPHA:388, frequent)
- NECAP1: developmental and epileptic encephalopathy, 21 (OMIM:615833, 4/4); Non-specific early-onset epileptic encephalopathy (ORPHA:442835, occasional)
- PIGS: glycosylphosphatidylinositol biosynthesis defect 18 (OMIM:618143, 4/4)
- DAGLA: benign paroxysmal tonic upgaze of childhood with ataxia (OMIM:168885, 1/1)
- NTRK2: developmental and epileptic encephalopathy, 58 (OMIM:617830, 2/4); Non-specific early-onset epileptic encephalopathy (ORPHA:442835, occasional)
- HADHA: Long chain 3-hydroxyacyl-CoA dehydrogenase deficiency (ORPHA:5, occasional); mitochondrial trifunctional protein deficiency 1 (OMIM:609015, 9/10)
- TRA2B: Ramond-Elliott neurodevelopmental syndrome (OMIM:621421, 5/12)
- VPS50: neurodevelopmental disorder with microcephaly, seizures, and neonatal cholestasis (OMIM:619685, 2/2)
- ATP6V1B2: DOORS syndrome (ORPHA:79500, occasional)
- NR2F1: Bosch-Boonstra-Schaaf optic atrophy syndrome (OMIM:615722, 2/6)
- MLYCD: Malonic aciduria (ORPHA:943, frequent)
- TPM2: Typical nemaline myopathy (ORPHA:171436, occasional); Congenital fiber-type disproportion myopathy (ORPHA:2020, frequent); Childhood-onset nemaline myopathy (ORPHA:171439, occasional)
- DHX30: neurodevelopmental disorder with severe motor impairment and absent language (OMIM:617804, 9/12)
- ECE1 (endothelin converting enzyme 1): Hirschsprung disease (ORPHA:388, frequent)
- ABCD1: Hirschsprung disease (ORPHA:388, frequent)
- SLC25A22: Early infantile developmental and epileptic encephalopathy (ORPHA:1934, frequent)
- PRIM1: primordial dwarfism-immunodeficiency-lipodystrophy syndrome (OMIM:620005, 5/5)
- FBXO22: Tayoun-Maawali syndrome (OMIM:621184, 1/9)
- POLE: intrauterine growth retardation, metaphyseal dysplasia, adrenal hypoplasia congenita, genital anomalies, and immunodeficiency (OMIM:618336)
- MED17: infantile cerebral and cerebellar atrophy with postnatal progressive microcephaly (OMIM:613668, 5/5)
- FBXL4: mitochondrial DNA depletion syndrome 13 (OMIM:615471, 36/51)
- DLD: Pyruvate dehydrogenase E3 deficiency (ORPHA:2394, frequent); pyruvate dehydrogenase E3 deficiency (OMIM:246900)
- PIGP: developmental and epileptic encephalopathy, 55 (OMIM:617599); Early infantile developmental and epileptic encephalopathy (ORPHA:1934, frequent)
- POLR2A: neurodevelopmental disorder with hypotonia and variable intellectual and behavioral abnormalities (OMIM:618603, 10/14)
- NIPBL: Cornelia de Lange syndrome 1 (OMIM:122470, 11/19)
- MTO1: mitochondrial hypertrophic cardiomyopathy with lactic acidosis due to MTO1 deficiency (OMIM:614702, 1/3)
- SNRPB: Cerebrocostomandibular syndrome (ORPHA:1393, frequent)
- CACNA1B: Non-specific early-onset epileptic encephalopathy (ORPHA:442835, occasional); neurodevelopmental disorder with seizures and nonepileptic hyperkinetic movements (OMIM:618497, 6/6)
- MRPL39: combined oxidative phosphorylation deficiency 59 (OMIM:620646, 2/3)
- HNRNPC: intellectual developmental disorder, autosomal dominant 74 (OMIM:620688, 9/12)
- DLL1: Midline interhemispheric variant of holoprosencephaly (ORPHA:93926, very frequent); Lobar holoprosencephaly (ORPHA:93924, very frequent); Alobar holoprosencephaly (ORPHA:93925, very frequent); 1 more
- FOXH1: Midline interhemispheric variant of holoprosencephaly (ORPHA:93926, very frequent); Lobar holoprosencephaly (ORPHA:93924, very frequent); Alobar holoprosencephaly (ORPHA:93925, very frequent); 1 more
- LHX1: 17q12 microdeletion syndrome (ORPHA:261265, occasional)
- HNRNPA2B1: oculopharyngeal muscular dystrophy 2 (OMIM:620460, 1/1)
- TMEM126B: Isolated complex I deficiency (ORPHA:2609, occasional)
- RARS1: leukodystrophy, hypomyelinating, 9 (OMIM:616140, 1/4)
- ATP1A2: Non-specific early-onset epileptic encephalopathy (ORPHA:442835, occasional)
- SARS2: hyperuricemia-pulmonary hypertension-renal failure-alkalosis syndrome (OMIM:613845, 3/3)
- KMT2B: Dystonia 28 (ORPHA:589618); intellectual developmental disorder, autosomal dominant 68 (OMIM:619934, 1/1)
- UQCC3: mitochondrial complex III deficiency nuclear type 9 (OMIM:616111, 1/1)
- BRAF: cardiofaciocutaneous syndrome 1 (OMIM:115150, 2/2)
- GABRG2: Non-specific early-onset epileptic encephalopathy (ORPHA:442835, occasional)
- TSHZ3: 19q13.11 microdeletion syndrome (ORPHA:217346, very frequent)
- REL: 2p15p16.1 microdeletion syndrome (ORPHA:261349, occasional)
- SCN3A: Non-specific early-onset epileptic encephalopathy (ORPHA:442835, occasional)
- CUL3: neurodevelopmental disorder with or without autism or seizures (OMIM:619239, 1/3)
- UGGT1: Congenital disorder of glycosylation, type IICC (OMIM:621381, 3/10)
- CA12: isolated hyperchlorhidrosis (OMIM:143860, 7/7)
- KRT14: Autosomal dominant generalized epidermolysis bullosa simplex, severe form (ORPHA:79396, frequent)
- DHDDS: retinitis pigmentosa 59 (OMIM:613861); Non-specific early-onset epileptic encephalopathy (ORPHA:442835, occasional)
- FOXP1: FOXP1 Syndrome (ORPHA:391372, frequent)
- GABRA2: Non-specific early-onset epileptic encephalopathy (ORPHA:442835, occasional)
- NDUFA2: mitochondrial complex I deficiency, nuclear type 13 (OMIM:618235, 1/2)
- TPR: intellectual developmental disorder, autosomal recessive 79 (OMIM:620393, 2/2)
- FBLN5: Autosomal dominant cutis laxa (ORPHA:90348, occasional)
- NEUROG1: cranial dysinnervation disorder, congenital, with absent corneal reflex and developmental delay (OMIM:620469, 1/1)
- HNRNPH2: intellectual developmental disorder, X-linked, syndromic, Bain type (OMIM:300986, 2/6)
- STT3B: STT3B-CDG (ORPHA:370924, obligate); STT3B-congenital disorder of glycosylation (OMIM:615597, 1/1)
- TLK2: intellectual developmental disorder, autosomal dominant 57 (OMIM:618050, 1/2)
- ANKRD17: Chopra-Amiel-Gordon syndrome (OMIM:619504, 11/27)
- GALNT2: congenital disorder of glycosylation, type iit (OMIM:618885)
- KMT2D: Kabuki syndrome 1 (OMIM:147920, 8/25); Kabuki syndrome (ORPHA:2322, frequent)
- SATB2: 2q32q33 deletion syndrome (ORPHA:251019, frequent)
- MKS1: Joubert syndrome with ocular anomaly (ORPHA:220493, frequent)
- NDUFS4: Isolated complex I deficiency (ORPHA:2609, occasional)
- NCAPG2 (non-SMC condensin II complex subunit G2): Khan-Khan-Katsanis syndrome (OMIM:618460)
- KMT5B: intellectual developmental disorder, autosomal dominant 51 (OMIM:617788, 1/7)
- NDUFAF2: Isolated complex I deficiency (ORPHA:2609, occasional); mitochondrial complex I deficiency, nuclear type 10 (OMIM:618233, 1/1)
- SMARCA4: Coffin-Siris syndrome (ORPHA:1465, very frequent); intellectual disability, autosomal dominant 16 (OMIM:614609)
- DDX6: intellectual developmental disorder with impaired language and dysmorphic facies (OMIM:618653, 2/4)
- NADK2: progressive encephalopathy with leukodystrophy due to DECR deficiency (OMIM:616034, 1/1)
- ERCC8 (ERCC excision repair 8, CSA ubiquitin ligase complex subunit): Cockayne syndrome type 3 (ORPHA:90324, occasional)
- HK1: neurodevelopmental disorder with visual defects and brain anomalies (OMIM:618547, 3/7)
- TPM3: congenital myopathy 4A, autosomal dominant (OMIM:255310); Congenital fiber-type disproportion myopathy (ORPHA:2020, frequent); Childhood-onset nemaline myopathy (ORPHA:171439, occasional)
- DMXL2: Early infantile developmental and epileptic encephalopathy (ORPHA:1934, frequent)
- SLC9A6: Christianson syndrome (ORPHA:85278, frequent)
- CPSF3: neurodevelopmental disorder with microcephaly, hypotonia, nystagmus, and seizures (OMIM:619876, 3/8)
- EXOSC3: Pontocerebellar hypoplasia type 1 (ORPHA:2254, frequent); pontocerebellar hypoplasia type 1B (OMIM:614678)
- DPYS: Dihydropyrimidinuria (ORPHA:38874, occasional); dihydropyrimidinuria (OMIM:222748, 7/20)
- CTBP1: Wolf-Hirschhorn syndrome (ORPHA:280, frequent); hypotonia, ataxia, developmental delay, and tooth enamel defect syndrome (OMIM:617915, 3/4)
- CHRNA1: myasthenic syndrome, congenital, 1A, slow-channel (OMIM:601462)
- CHD3 (chromodomain helicase DNA binding protein 3): Snijders Blok-Campeau syndrome (OMIM:618205, 10/32)
- PACS2 (phosphofurin acidic cluster sorting protein 2): Non-specific early-onset epileptic encephalopathy (ORPHA:442835, occasional)
- CLCN3: neurodevelopmental disorder with hypotonia and brain abnormalities (OMIM:619512, 8/9); neurodevelopmental disorder with seizures and brain abnormalities (OMIM:619517, 1/2)
- CHRND: congenital myasthenic syndrome 3B (OMIM:616322, 1/1); congenital myasthenic syndrome 3C (OMIM:616323, 1/1)
- SDHD: Mitochondrial Complex II Deficiency Nuclear Type 3 (OMIM:619167, 1/1)
- MEIS2: cardiac malformation, cleft lip/palate, microcephaly, and digital anomalies (OMIM:600987, 1/1)
- SIM1: Obesity due to SIM1 deficiency (ORPHA:369873)
- FOCAD: liver disease, severe congenital (OMIM:619991, 6/14)
- MTRR (5-methyltetrahydrofolate-homocysteine methyltransferase reductase): Methylcobalamin deficiency type cblE (ORPHA:2169, frequent)
- FRA10AC1: neurodevelopmental disorder with growth retardation, dysmorphic facies, and corpus callosum abnormalities (OMIM:620113, 2/5)
- PBX1: congenital anomalies of kidney and urinary tract syndrome with or without hearing loss, abnormal ears, or developmental delay (OMIM:617641); Renal hypoplasia, bilateral (ORPHA:97362, frequent)
- NDUFB9: Isolated complex I deficiency (ORPHA:2609, occasional)
- AP3B2: Non-specific early-onset epileptic encephalopathy (ORPHA:442835, occasional)
- CACNA1A: Non-specific early-onset epileptic encephalopathy (ORPHA:442835, occasional)
- SON: ZTTK syndrome (OMIM:617140, 7/7)
- LAMB2: Pierson syndrome (OMIM:609049, 2/4)
- NDUFAF8: Isolated complex I deficiency (ORPHA:2609, occasional)
- TMEM237: Joubert syndrome with renal defect (ORPHA:220497, frequent)
- NDUFA9: Isolated complex I deficiency (ORPHA:2609, occasional)
- VAMP1: myasthenic syndrome, congenital, 25, presynaptic (OMIM:618323, 1/1)
- ALG3: ALG3-CDG (ORPHA:79321, very frequent)
- ALDH4A1: Hyperprolinemia type 2 (ORPHA:79101, occasional)
- ITPA: developmental and epileptic encephalopathy, 35 (OMIM:616647, 6/7)
- IDH1: Metaphyseal chondromatosis with D-2-hydroxyglutaric aciduria (ORPHA:99646, occasional)
- UBTF: childhood-onset motor and cognitive regression syndrome with extrapyramidal movement disorder (OMIM:617672)
- LRPPRC: congenital lactic acidosis, Saguenay-Lac-Saint-Jean type (OMIM:220111, 7/10)
- RRAGC: Long-Olsen-Distelmaier syndrome (OMIM:620609, 1/3)
- NFE2L2: immunodeficiency, developmental delay, and hypohomocysteinemia (OMIM:617744, 1/4)
- PACS1: Schuurs-Hoeijmakers syndrome (OMIM:615009)
- CHKA: neurodevelopmental disorder with microcephaly, movement abnormalities, and seizures (OMIM:620023, 1/6)
- H4C3: Tessadori-van Haaften neurodevelopmental syndrome 1 (OMIM:619758, 1/3)
- TRIP4: congenital muscular dystrophy-respiratory failure-skin abnormalities-joint hyperlaxity syndrome (OMIM:617066, 3/4); Congenital muscular dystrophy-respiratory failure-skin abnormalities-joint hyperlaxity syndrome (ORPHA:486815, frequent)
- MED23: intellectual developmental disorder, autosomal recessive 18, with or without epilepsy (OMIM:614249, 2/2)
- NEUROD2: Early infantile developmental and epileptic encephalopathy (ORPHA:1934, frequent)
- VRK1: Pontocerebellar hypoplasia type 1 (ORPHA:2254, frequent)
- EXT2: seizures-scoliosis-macrocephaly syndrome (OMIM:616682)
- CSNK2A1: Okur-Chung neurodevelopmental syndrome (OMIM:617062, 2/5)
- NKX2-1: Athyreosis (ORPHA:95713, very frequent)
- TH: Autosomal recessive dopa-responsive dystonia (ORPHA:101150, frequent)
- KLHL41: Typical nemaline myopathy (ORPHA:171436, occasional); Childhood-onset nemaline myopathy (ORPHA:171439, occasional)
- CDKL5 (cyclin dependent kinase like 5): CDKL5-deficiency disorder (ORPHA:505652, frequent); Early infantile developmental and epileptic encephalopathy (ORPHA:1934, frequent); Atypical Rett syndrome (ORPHA:3095, very frequent)
- SMARCE1: Coffin-Siris syndrome 5 (OMIM:616938); Coffin-Siris syndrome (ORPHA:1465, very frequent)
- SLC1A2: Non-specific early-onset epileptic encephalopathy (ORPHA:442835, occasional); developmental and epileptic encephalopathy, 41 (OMIM:617105)
- LMNB1: microcephaly 26, primary, autosomal dominant (OMIM:619179, 5/7)
- PNPT1: Combined oxidative phosphorylation defect type 13 (ORPHA:319514, occasional)
